ROX1 (Rox1p)
Saccharomyces cerevisiae, TFLink, small-scale evidence

Targets (47):
- FET4 (Fet4p): array technology,array technology/partial DNA sequence identification by hybridization,chromatin immunoprecipitation array,quantitative reverse transcription pcr,tag visualisation by enzyme assay [Yeastract]; PMID 12112237, 12399584, 12095998, 15343339, 20385592, 16880382 and 3 more
- OLE1 (stearoyl-CoA 9-desaturase): array technology,array technology/partial DNA sequence identification by hybridization,northern blot [Yeastract]; PMID 11741867, 16880382, 11929514, 24170807, 19503593, 9388292
- TIR1 (GPI-anchored mannoprotein): array technology/partial DNA sequence identification by hybridization,northern blot [Yeastract]; PMID 9363789, 20385592, 11238402, 16880382, 24170807
- ANB1 (translation elongation factor eIF-5A): array technology,array technology/partial DNA sequence identification by hybridization,chromatin immunoprecipitation assay,electrophoretic mobility shift assay,northern blot,tag visualisation by enzyme assay [Yeastract]; PMID 14665463, 2233724, 11741867, 12112237, 1588959, 12095998 and 10 more
- ERG9 (bifunctional farnesyl-diphosphate farnesyltransferase/squalene synthase): array technology,tag visualisation by enzyme assay [Yeastract]; PMID 11741867, 10209263, 24170807
- COX5B (cytochrome c oxidase subunit Vb): array technology,array technology/partial DNA sequence identification by hybridization,chromatin immunoprecipitation assay,northern blot,tag visualisation by enzyme assay [Yeastract]; PMID 2233724, 22703342, 11741867, 2847035, 12112237, 20385592 and 6 more
- YCF1 (ATP-binding cassette glutathione S-conjugate transporter YCF1): electrophoretic mobility shift assay [Yeastract]; PMID 22310389, 24170807
- GSY1 (glycogen (starch) synthase GSY1): array technology,tag visualisation by enzyme assay [Yeastract]; PMID 11741867, 12697770, 24170807
- AGA1 (Aga1p): array technology/partial DNA sequence identification by hybridization,northern blot [Yeastract]; PMID 24170807, 20385592, 23435728, 16880382
- HAP4 (transcription factor HAP4): array technology,chromatin immunoprecipitation array,quantitative reverse transcription pcr [Yeastract]; PMID 11741867, 15343339, 28830930, 24170807
- ARN2 (siderophore transporter): quantitative reverse transcription pcr [Yeastract]; PMID 24170807, 26063801
- ARE1 (sterol acyltransferase): tag visualisation by enzyme assay [Yeastract]; PMID 24170807, 11489845
- ROX1 (Rox1p): array technology/partial DNA sequence identification by hybridization,chromatin immunoprecipitation array,chromatin immunoprecipitation assay,reverse transcription pcr,tag visualisation by enzyme assay [Yeastract]; PMID 15343339, 20385592, 16880382, 22355134, 19807692, 19503593 and 3 more
- LAC1 (sphingosine N-acyltransferase LAC1): array technology,array technology/partial DNA sequence identification by hybridization,footprinting [Yeastract]; PMID 11741867, 12112237, 20385592, 15302821, 24170807
- AAC3 (ADP/ATP carrier protein AAC3): array technology,array technology/partial DNA sequence identification by hybridization,tag visualisation by enzyme assay [Yeastract]; PMID 11741867, 12112237, 20385592, 16880382, 8477727, 24170807 and 1 more
- NCP1 (NADPH--hemoprotein reductase): array technology,array technology/partial DNA sequence identification by hybridization,northern blot,tag visualisation by enzyme assay [Yeastract]; PMID 11741867, 16880382, 1730736, 24170807, 9388292
- TIS11 (Tis11p): quantitative reverse transcription pcr [Yeastract]; PMID 24170807, 26063801
- RNR4 (ribonucleotide-diphosphate reductase subunit RNR4): array technology/partial DNA sequence identification by hybridization,tag visualisation by enzyme assay [Yeastract]; PMID 19503593, 16835445, 20385592, 24170807
- SDH2 (succinate dehydrogenase iron-sulfur protein subunit SDH2): quantitative reverse transcription pcr [Yeastract]; PMID 28830930, 24170807
- RNR2 (ribonucleotide-diphosphate reductase subunit RNR2): array technology/partial DNA sequence identification by hybridization,tag visualisation by enzyme assay [Yeastract]; PMID 19503593, 16835445, 20385592, 24170807
- FUS1 (Fus1p): array technology/partial DNA sequence identification by hybridization,northern blot [Yeastract]; PMID 24170807, 23435728, 16880382
- ATF1 (alcohol O-acetyltransferase): array technology/partial DNA sequence identification by hybridization,tag visualisation by enzyme assay [Yeastract]; PMID 19503593, 24170807, 10487921
- PHD1 (Phd1p): array technology/partial DNA sequence identification by hybridization,northern blot [Yeastract]; PMID 24170807, 23435728, 16880382
- TIR3 (Tir3p): array technology/partial DNA sequence identification by hybridization,northern blot [Yeastract]; PMID 20385592, 11238402, 24170807
- HEM13 (coproporphyrinogen oxidase): array technology,array technology/partial DNA sequence identification by hybridization,chromatin immunoprecipitation assay,electrophoretic mobility shift assay,northern blot,tag visualisation by enzyme assay [Yeastract]; PMID 14665463, 2233724, 11741867, 8798700, 12112237, 1588959 and 8 more
- FRD1 (fumarate reductase): array technology,array technology/partial DNA sequence identification by hybridization,tag visualisation by enzyme assay [Yeastract]; PMID 12112237, 20385592, 24170807, 19503593, 17345583
- CPR1 (peptidylprolyl isomerase CPR1): array technology/partial DNA sequence identification by hybridization,northern blot,tag visualisation by enzyme assay [Yeastract]; PMID 24170807, 1730736, 9388292, 16880382
- PDH1 (putative 2-methylcitrate dehydratase): northern blot [Yeastract]; PMID 23435728, 24170807
- SUR2 (sphingosine hydroxylase): array technology,array technology/partial DNA sequence identification by hybridization,tag visualisation by enzyme assay [Yeastract]; PMID 11741867, 12112237, 20385592, 15302821, 24170807
- SOR1 (L-iditol 2-dehydrogenase SOR1): array technology,chromatin immunoprecipitation array,quantitative reverse transcription pcr [Yeastract]; PMID 11741867, 12399584, 28830930, 15343339, 24170807
- ARE2 (sterol acyltransferase): array technology,tag visualisation by enzyme assay,western blot [Yeastract]; PMID 11741867, 24170807, 11489845
- SDL1 (pseudo): array technology,quantitative reverse transcription pcr [Yeastract]; PMID 11741867, 28830930, 24170807
- SMF3 (putative divalent metal ion transporter SMF3): array technology/partial DNA sequence identification by hybridization,chromatin immunoprecipitation array,tag visualisation by enzyme assay [Yeastract]; PMID 24170807, 12399584, 16880382, 12051835
- CIT1 (citrate (Si)-synthase CIT1): array technology,quantitative reverse transcription pcr [Yeastract]; PMID 11741867, 28830930, 24170807
- CYC7 (cytochrome c isoform 2): array technology,chromatin immunoprecipitation assay,northern blot,tag visualisation by enzyme assay [Yeastract]; PMID 2233724, 22703342, 11741867, 12112237, 3062365, 24170807 and 2 more
- DAN1 (Dan1p): array technology,array technology/partial DNA sequence identification by hybridization,northern blot [Yeastract]; PMID 12112237, 20385592, 11238402, 24170807, 19503593
- ERG11 (sterol 14-demethylase): array technology,array technology/partial DNA sequence identification by hybridization,northern blot [Yeastract]; PMID 11741867, 1730736, 24170807, 21299653, 19503593, 9388292
- SSN3 (cyclin-dependent serine/threonine protein kinase SSN3): tag visualisation by enzyme assay [Yeastract]; PMID 24170807, 11489845
- TSA2 (thioredoxin peroxidase TSA2): array technology/partial DNA sequence identification by hybridization,tag visualisation by enzyme assay [Yeastract]; PMID 19503593, 24170807, 12614847, 16880382
- LAG1 (sphingosine N-acyltransferase LAG1): tag visualisation by enzyme assay [Yeastract]; PMID 15302821, 24170807
- PIS1 (CDP-diacylglycerol--inositol 3-phosphatidyltransferase): array technology,tag visualisation by enzyme assay [Yeastract]; PMID 11741867, 12112237, 12890676, 24170807, 15755922
- RTA1 (Rta1p): array technology,array technology/partial DNA sequence identification by hybridization,tag visualisation by enzyme assay [Yeastract]; PMID 22129104, 12112237, 20385592, 24170807
- SDH1 (succinate dehydrogenase flavoprotein subunit SDH1): array technology,quantitative reverse transcription pcr [Yeastract]; PMID 11741867, 28830930, 24170807
- RNR3 (ribonucleotide-diphosphate reductase subunit RNR3): array technology/partial DNA sequence identification by hybridization,tag visualisation by enzyme assay [Yeastract]; PMID 20385592, 16880382, 24170807, 19503593, 16835445
- ATO3 (putative ammonium permease ATO3): northern blot [Yeastract]; PMID 23435728, 24170807
- IXR1 (DNA-binding transcription repressor IXR1): chromatin immunoprecipitation assay,northern blot [Yeastract]; PMID 24170807, 19807692
- ZRT1 (high-affinity Zn(2+) transporter ZRT1): array technology/partial DNA sequence identification by hybridization,northern blot [Yeastract]; PMID 20385592, 23435728, 24170807
